Organism: Xenopus tropicalis
Source: Gene Ontology annotations
Aspect: molecular function
Evidence codes: IBA biological aspect of ancestor; IEA electronic annotation

Genes annotated directly (2):
- pomt1 (protein-O-mannosyltransferase 1): enables, IEA; IBA
- pomt2 (protein-O-mannosyltransferase 2): enables, IEA; IBA

Genes annotated directly: enables, IEA (4):
tmtc4, tmtc3, tmtc1, tmtc2

GO term: dolichyl-phosphate-mannose-protein mannosyltransferase activity
Catalysis of the reaction: dolichyl phosphate D-mannose + protein = dolichyl phosphate + O-D-mannosylprotein.
Identifier: GO:0004169
Synonyms: dolichyl-phosphate-mannose-protein O-mannosyltransferase activity; protein O-mannosyltransferase activity
Parent terms: is a mannosyltransferase activity; is a catalytic activity, acting on a protein
